Set: Chromosomal triplication
Species: Homo sapiens
Database: Enrichr library Rare Diseases GeneRIF ARCHS4 Predictions
Set type: genes associated with a disease
Resource: https://www.ncbi.nlm.nih.gov/gene/about-generif

Genes (200):
MED13, KDM2A, ZC3H7B, NPLOC4, PCNX3, RALGAPB, PRRC2A, ZDHHC5, HNRNPL, PRRC2B, SPTBN1, SKI, PCNX1, SBF1, PLEKHM2, SUPT6H, CABIN1, ILF3, SYMPK, MCM3AP, VPS13D, TASOR2, EHBP1L1, HIRA, HCFC1,
NUFIP2, KHSRP, UBP1, STRN, NFE2L1, ABL1, MPRIP, FAM168B, MYO9B, ANAPC2, DENND5A, ZSWIM8, RIC1, DVL3, TAOK2, RPTOR, UGGT1, HUWE1, CDC42BPB, ABCC1, ATXN7L3, MACF1, MCL1, CARM1, SETD1A,
ARHGEF2, SEPTIN9, CPSF7, ZNF592, DDX42, RAI1, EIF4G1, SETD1B, NR2C2, OSBP, ATXN1L, TMEM131, TRAPPC10, KDM3B, FLNA, MAML1, HTT, BRD2, CHD3, CHERP, RAD23B, TATDN2, PIP5K1A, POLR2A, ISY1-RAB43,
HDLBP, UBR4, PACS1, WNK1, MEF2D, TLN1, ARHGAP35, FAM120A, MED13L, UBR5, CREBBP, GCN1, REXO1, MAPKAPK2, ATXN2L, TBC1D2B, NCOR2, AFF4, PPP6R1, SEC16A, ACIN1, TRIM25, FOSL2, ZNF865, INTS1,
USP19, PPP3R1, CMTR1, NOTCH2, DNM2, ANKRD52, ANO6, IGF2R, SBNO2, PICALM, BAZ2A, KLF13, PBX2, CNOT1, ZC3H11A, XAB2, USP24, CTDSP2, EP400, U2AF2, RP11-958N24.1, PRPF8, LENG8, MOGS, SF1,
EP300, SNRNP200, ACTR2, NSD1, GAK, DOT1L, NUP98, SMG1, PPP1R9B, POM121, PPTC7, HNRNPUL1, NEURL4, HNRNPU, BLTP2, KDM5C, DDX17, RAPGEF1, SRRM2, GATAD2A, AKT1, KHNYN, CIC, DCAF15, ESYT2,
FBXL19, BAG6, SCAF1, DIDO1, SRCAP, NUP153, KMT2B, ERF, ADD1, CCAR2, PRR12, TRRAP, CNOT3, EEF2, MED12, ELF4, ADAR, SENP3, CLASRP, TRIP12, STRN4, RNF169, HIVEP2, ZFP91, PLCG1,
CHPF2, WDR26, UPF1, FBRS, LMNB1, PHRF1, ARHGEF11, PIEZO1, NUMA1, DHX38, TCF20, NOP9, SMG5, UBTF, SZRD1, SFPQ, SP1, TRIO, INPPL1, SMCR8, MYH9, ASXL1, RAB35, INCENP, PKD1P1
